Cardiotoxicity
Homo sapiens, miEAA, HMDD precursor

microRNAs (14):
hsa-mir-1303 hsa-mir-130a hsa-mir-146a hsa-mir-15b hsa-mir-182 hsa-mir-187 hsa-mir-199b hsa-mir-214 hsa-mir-34a hsa-mir-34b hsa-mir-34c hsa-mir-424 hsa-mir-4423 hsa-mir-486-1
